Organism: Aspergillus nidulans FGSC A4
Source: Gene Ontology annotations
Aspect: molecular function
Evidence codes: IBA biological aspect of ancestor; IEA electronic annotation

Genes annotated directly (4):
- ANIA_04045 (Spo7-like protein): contributes to, IBA
- ANIA_06562 (NIF domain protein): enables, IBA
- ANIA_10446 (metallophosphoesterase family protein): enables, IBA
- psrA: enables, IBA

Genes annotated directly: enables, IEA (10):
ANIA_00103 ANIA_09355 ssuA cdcA ptyA pphA ANIA_10864 ANIA_02970 ANIA_10780 fcpA

Further genes annotated to more specific terms (29):
- ANIA_00164 (putative serine/threonine-protein kinase ppg1A)
- ANIA_00914
- ANIA_01358
- ANIA_02472
- ANIA_04057 (RNA 5'-triphosphatase domain-containing protein)
- ANIA_04085
- ANIA_05980
- ANIA_06040
- ANIA_06362 (putative arsenate reductase (Arc2))
- ANIA_10064 (uncharacterized protein)
- bimG
- cnaA
- cnaB (calcineurin regulatory subunit B)
- cyaA
- dspC
- dspD (protein msgA)
- ltpA
- nemA
- nimT
- phzA (protein ppzA)
- ppmA
- pps1
- ppt1
- ptcF
- ptcG
- ptpA (protein ptpA)
- ptpB
- sitA (protein sitA)
- yphA

GO term: phosphoprotein phosphatase activity
Catalysis of the reaction: a phosphoprotein + H2O = a protein + phosphate. Together with protein kinases, these enzymes control the state of phosphorylation of cellular proteins and thereby provide an important mechanism for regulating cellular activity.
Identifier: GO:0004721
Synonyms: phosphoprotein phosphohydrolase activity; protein phosphatase activity
Parent terms: is a phosphatase activity; is a catalytic activity, acting on a protein
Child terms with annotated genes: protein serine/threonine phosphatase activity (23); protein tyrosine phosphatase activity (16); protein tyrosine/serine/threonine phosphatase activity (6); protein tyrosine/threonine phosphatase activity (1); MAP kinase phosphatase activity (1)
